GO term: regulation of cardiac muscle cell membrane potential
Species: Homo sapiens
Database: Gene Ontology annotations
Description: Any process that modulates the establishment or extent of a membrane potential in a cardiac muscle cell (a cardiomyocyte). A membrane potential is the electric potential existing across any membrane arising from charges in the membrane itself and from the charges present in the media on either side of the membrane.
Identifier: GO:0086036
Parent terms: is a regulation of membrane potential
Aspect: biological process
Evidence codes: IBA biological aspect of ancestor; IC inferred by curator; IDA direct assay; IEA electronic annotation; IGI genetic interaction; IMP mutant phenotype; ISS sequence or structural similarity; TAS traceable author statement

Genes annotated directly (7):
- ATP2A2 (ATPase sarcoplasmic/endoplasmic reticulum Ca2+ transporting 2): involved in, IDA PMID:16402920; TAS PMID:22679139; ISS
- EHD3 (EH domain containing 3): acts upstream of or within, IGI with UniProtKB:Q8C8R3 PMID:20489164
- FXYD1 (FXYD domain containing ion transport regulator 1): involved in, ISS; IEA
- PLN (phospholamban): involved in, IC PMID:19708671
- SLC8B1 (solute carrier family 8 member B1): involved in, IMP PMID:20018762
- SLC9A1 (solute carrier family 9 member A1): involved in, TAS PMID:24840010
- TRDN (triadin): involved in, ISS; IBA
